Organism: Candida parapsilosis CDC317
Source: Gene Ontology annotations
Aspect: biological process
Evidence codes: IEA electronic annotation

Genes annotated directly (1):
- DNA2 (bifunctional ATP-dependent DNA helicase/ssDNA endodeoxyribonuclease): acts upstream of or within, IEA

GO term: replication fork reversal
Replication fork processing that involves the unwinding of blocked forks to form four-stranded structures resembling Holliday junctions, which are subsequently resolved.
Identifier: GO:0071932
Parent terms: is a replication fork processing
